Organism: Homo sapiens
Source: DSigDB
Evidence: approved drug, PubChem bioassay activity

Targets (3):
- RGS12 (regulator of G protein signaling 12)
- GNAI1 (G protein subunit alpha i1)
- CYP2D6 (cytochrome P450 family 2 subfamily D member 6 (gene/pseudogene)): Potency 3.9811 uM

Compound: isopropamide
